GO term: creatine kinase activity
Species: Gallus gallus
Database: Gene Ontology annotations
Description: Catalysis of the reaction: ATP + creatine = N-phosphocreatine + ADP + 2 H+.
Identifier: GO:0004111
Parent terms: is a kinase activity; is a phosphotransferase activity, nitrogenous group as acceptor
Aspect: molecular function
Evidence codes: IBA biological aspect of ancestor; IDA direct assay; IEA electronic annotation

Genes annotated directly (4):
- CKB (creatine kinase B): enables, IDA PMID:20026305; IDA (occurs in skeletal muscle tissue; occurs in cardiac muscle tissue; occurs in brain) PMID:8525081; IEA; IBA
- CKMT1B (creatine kinase, mitochondrial 1B): enables, IEA; IBA
- CKMT2 (creatine kinase, mitochondrial 2): enables, IEA; IBA
- LOC107051134 (creatine kinase M-type-like): enables, IDA (occurs in skeletal muscle tissue) PMID:8525081; IEA; IBA
